Disease: Duchenne muscular dystrophy
Species: Caenorhabditis elegans
Database: Alliance of Genome Resources disease annotations
Description: A muscular dystrophy that has material basis in X-linked mutations in the DMD gene found on the X chromosome. It is characterized by rapidly progressing muscle weakness and muscle atrophy initially involving the lower extremities and eventually affecting the whole body. It affects males whereas females can be carriers. The symptoms start before the age of six and may appear at infancy.
Identifier: DOID:11723
Synonyms: childhood pseudohypertrophic muscular dystrophy; DMD; Duchenne and Becker muscular dystrophy; Duchenne-Becker muscular dystrophy; Duchenne type progressive muscular dystrophy; DYSTROPHINOPATHIES
Parent terms: is a X-linked recessive disease; is a muscular dystrophy
Evidence codes: IEA electronic annotation; IMP mutant phenotype

Associated genes (21):
- ipla-3 (Phospholipase A(2);phospholipase A2): marker via orthology, IEA based on PLA2G6 (Hsa)
- slo-1 (BK channel;Calcium-activated potassium channel slo-1): implicated, IMP (cx29) PMID:16527307
- clp-1 (Calpain clp-1): implicated, IMP PMID:22479198
- dgn-2 (Peptidase S72 domain-containing protein): marker via orthology, IEA based on DAG1 (Hsa)
- dys-1 (Dystrophin;Dystrophin-1): implicated, IMP PMID:14499607; IMP PMID:19648295; IMP PMID:31162948; 10 more | implicated via orthology, IEA based on DMD (Hsa), Dmd (Mmu), Dmd (Rno), Dys (Dme) | marker via orthology, IEA based on DMD (Hsa)
- stn-1 (Syntrophin-1): implicated, IMP (ok292) PMID:14499607
- ctn-1 (Alpha-catulin): implicated, IMP (eg1167) PMID:20865173
- dyb-1 (Dystrobrevin-1): implicated, IMP PMID:11243807
- ipla-2 (Intracellular phospholipase A2): marker via orthology, IEA based on PLA2G6 (Hsa)
- C45B2.6 (phospholipase A2): marker via orthology, IEA based on PLA2G6 (Hsa)
- stn-2 (PDZ domain-containing protein): implicated, IMP (tm1869) PMID:21242290
- egl-19 (Voltage-dependent L-type calcium channel subunit alpha): implicated, IMP PMID:14499607; IMP (n582) PMID:11696327
- hlh-1 (Myoblast determination protein 1 homolog): implicated, IMP PMID:11243807; IMP PMID:19648295; IMP PMID:31162948; 3 more
- snf-6 (Sodium-dependent acetylcholine transporter): implicated, IMP PMID:15318222; IMP (eg28) PMID:15318222
- ina-1 (Integrin alpha ina-1): implicated via orthology, IEA based on ITGA7 (Hsa)
- dgn-1 (Dystroglycan 1): marker via orthology, IEA based on DAG1 (Hsa)
- timp-1 (NTR domain-containing protein): marker via orthology, IEA based on TIMP2 (Hsa)
- chn-1 (E3 ubiquitin-protein ligase CHIP): implicated, IMP PMID:17961535
- dyc-1 (Dystrophin-like protein 1): implicated, IMP (cx5) PMID:18094057; IMP (cx32) PMID:10996789
- elp-1 (Echinoderm microtubule-associated protein-like elp-1;HELP domain-containing protein): implicated, IMP PMID:19582871
- cri-2 (Putative metalloproteinase inhibitor tag-225): marker via orthology, IEA based on TIMP2 (Hsa)
